Nicotinic acetylcholine receptor signaling pathway
Homo sapiens, PANTHER Pathway, Enrichment Map gene sets

Identifier: P00044

Genes (70):
ACTA1, ACTA2, ACTB, ACTBL2, ACTC1, ACTG1, ACTG2, ACTR1A, ACTR1B, CHRFAM7A, CHRNA1, CHRNA10, CHRNA2, CHRNA3, CHRNA4, CHRNA5, CHRNA6, CHRNA7, CHRNA9, CHRNB1, CHRNB2, CHRNB3, CHRNB4, CHRND, CHRNE,
CHRNG, CTAGE15, CTAGE4, CTAGE9, MYH1, MYH10, MYH11, MYH13, MYH14, MYH15, MYH2, MYH3, MYH4, MYH6, MYH7, MYH7B, MYH8, MYH9, MYO10, MYO15A, MYO16, MYO18A, MYO18B, MYO19, MYO1A,
MYO1B, MYO1C, MYO1D, MYO1E, MYO1F, MYO1G, MYO3A, MYO3B, MYO5A, MYO5B, MYO5C, MYO6, MYO7A, MYO7B, MYO9A, PLEKHH3, SLC18A3, SLC44A3, SLC5A7, SLC6A8
